Compound: WAY-656021
Species: Homo sapiens
Database: Probes & Drugs

Targets (7):
- ALDH1A1 (aldehyde dehydrogenase 1 family member A1): biochemical pActivity 4.4
- ALOX12 (arachidonate 12-lipoxygenase, 12S type): biochemical pActivity 4.4
- NPC1 (NPC intracellular cholesterol transporter 1): biochemical pActivity 5.5
- RAB9A (RAB9A, member RAS oncogene family): biochemical pActivity 5.45
- RORC (RAR related orphan receptor C): biochemical pActivity 6.55
- SMN1 (survival of motor neuron 1, telomeric): biochemical pActivity 4.9
- TP53 (tumor protein p53): biochemical pActivity 4.85
